Phenotype: dorsal-ventral polarized posterior lateral line neuromast
Species: Danio rerio
Database: ZFIN single-gene phenotypes, by affected structure or process
Description: Posterior lateral line neuromast where the paired hair cells are polarized along the dorsal-ventral body axis. Develops from the secondary lateral line primordium.
Identifier: ZFA:0005919
Synonyms: perpendicular posterior lateral line neuromast
Parent terms: is a posterior lateral line neuromast; is a dorsal-ventral polarized neuromast
Aspect: zebrafish anatomy

Genes whose perturbation gives this phenotype (5):
- vangl2 (VANGL planar cell polarity protein 2): (neuromast hair cell whorled) vangl2<m209/m209> ZDB-PUB-190907-3; (positional polarity) vangl2<m209/m209> ZDB-PUB-190907-3; (establishment of cell polarity disrupted) vangl2<m209/m209>; vo8Tg ZDB-PUB-190907-3; 4 more
- wnt11 (wingless-type MMTV integration site family, member 11): (neuromast hair cell whorled) wnt11<fh224/fh224> ZDB-PUB-190907-3; (positional polarity) wnt11<fh224/fh224> ZDB-PUB-190907-3; (positional polarity) wnt11<fh224/fh224>; vo8Tg ZDB-PUB-190907-3; 5 more
- scrib (scribble planar cell polarity protein): (hair cell spatial pattern) scrib<rw468/rw468> ZDB-PUB-190907-3; (hair cell decreased amount) scrib<rw468/rw468> ZDB-PUB-190907-3; (neuromast hair cell disoriented) scrib<rw468/rw468> ZDB-PUB-190907-3; 2 more
- atoh1a (atonal bHLH transcription factor 1a): (cuticular plate absent) WT + CRISPR2-atoh1a + CRISPR3-atoh1a ZDB-PUB-190907-3; (neuromast hair cell absent) WT + CRISPR2-atoh1a + CRISPR3-atoh1a ZDB-PUB-190907-3
- gpc4 (glypican 4): (positional polarity) gpc4<fr6/fr6> ZDB-PUB-190907-3; (establishment of cell polarity disrupted) gpc4<fr6/fr6> ZDB-PUB-190907-3; (neuromast support cell position) gpc4<fr6/fr6> ZDB-PUB-190907-3; 2 more
